# negative regulation of nitric oxide biosynthetic process

Organism: Bos taurus
Source: Gene Ontology annotations
Aspect: biological process
Evidence codes: IEA electronic annotation; ISS sequence or structural similarity; NAS non-traceable author statement

Any process that stops, prevents, or reduces the frequency, rate or extent of the chemical reactions and pathways resulting in the formation of nitric oxide.

Genes annotated directly (6):
- ATP2B4 (ATPase plasma membrane Ca2+ transporting 4): involved in, IEA
- IL10 (interleukin 10): involved in, NAS PMID:11777537
- OPRM1 (opioid receptor mu 1): involved in, ISS
- PTGIS (prostaglandin I2 synthase): involved in, ISS
- ROCK2 (Rho associated coiled-coil containing protein kinase 2): involved in, IEA
- ZC3H12A (zinc finger CCCH-type containing 12A): involved in, ISS; IEA

Identifier: GO:0045019
Synonyms: down regulation of nitric oxide biosynthetic process; down-regulation of nitric oxide biosynthetic process; downregulation of nitric oxide biosynthetic process; negative regulation of nitric oxide anabolism; negative regulation of nitric oxide biosynthesis; negative regulation of nitric oxide formation
Parent terms: is a negative regulation of biosynthetic process; is a regulation of nitric oxide biosynthetic process
Regulates: negatively regulates nitric oxide biosynthetic process
